Phenotype: increased interferon-beta secretion
Species: Mus musculus
Database: Mouse Genome Informatics, Mammalian Phenotype annotations of single-gene genotypes
Description: increase in the production or release of one of the type I interferons produced by fibroblasts in response to stimulation by live or inactivated virus or by double-stranded RNA with antiviral, antiproliferative, and immunomodulating activity
Identifier: MP:0008564
Synonyms: increased beta-IFN secretion; increased beta-interferon secretion; increased IFN-beta secretion
Parent terms: is a abnormal interferon-beta secretion; is a increased interferon type I secretion

Genes whose perturbation gives this phenotype (22):
- Pycard (PYD and CARD domain containing): Pycard<tm1Vmd>/Pycard<tm1Vmd> PMID:20457908
- Khsrp (KH-type splicing regulatory protein): Khsrp<tm1.1Cyc>/Khsrp<tm1.1Cyc> PMID:21690298
- Nlrx1 (NLR family member X1): Nlrx1<tm1Jpyt>/Nlrx1<tm1Jpyt> PMID:21703540
- Ptgs2os (prostaglandin-endoperoxide synthase 2, opposite strand): Ptgs2os<tm1Scrp>/Ptgs2os<tm1Scrp> PMID:35365562
- Aim2 (absent in melanoma 2): Aim2<Gt(CSG445)Byg>/Aim2<Gt(CSG445)Byg> PMID:20351692; Aim2<tm1.1Vmd>/Aim2<tm1.1Vmd> PMID:20457908
- Otud3 (OTU domain containing 3): Otud3<em1Nju>/Otud3<em1Nju> PMID:32679077
- Ticam1 (TIR domain containing adaptor molecule 1): Ticam1<Lps2>/Ticam1<Lps2> PMID:26015500
- Ddx19b (DEAD box helicase 19b): Ddx19b<em1Chaw>/Ddx19b<+> PMID:30699353
- Rnf115 (ring finger protein 115): Rnf115<em1Gpt>/Rnf115<em1Gpt> PMID:33139700
- Ddx46 (DEAD box helicase 46): Ddx46<em1Caox>/Ddx46<+> PMID:28846086
- Trim13 (tripartite motif-containing 13): Trim13<tm1.1Jskg>/Trim13<tm1.1Jskg> PMID:25008915
- Cpsf6 (cleavage and polyadenylation specific factor 6): Cpsf6<em1Bcgen>/Cpsf6<+> PMID:38416782
- Rnf122 (ring finger protein 122): Rnf122<em1Caox>/Rnf122<em1Caox> PMID:27506794
- Ccdc50 (coiled-coil domain containing 50): Ccdc50<em2Gpt>/Ccdc50<em2Gpt> PMID:34453126
- Atg9a (autophagy related 9A): Atg9a<tm1Aki>/Atg9a<tm1Aki> PMID:19926846
- Trim29 (tripartite motif-containing 29): Trim29<tm1a(EUCOMM)Wtsi>/Trim29<tm1a(EUCOMM)Wtsi> PMID:38664417
- Itgb2 (integrin beta 2): Itgb2<m2Btlr>/Itgb2<m2Btlr>
- Usp49 (ubiquitin specific peptidase 49): Usp49<em1Gpt>/Usp49<em1Gpt> PMID:30943264
- Trim8 (tripartite motif-containing 8): Trim8<tm1Hbsh>/Trim8<tm1Hbsh> PMID:28747347
- Inpp5d (inositol polyphosphate-5-phosphatase D): Inpp5d<m4Btlr>/Inpp5d<m4Btlr>
- Ube2s (ubiquitin-conjugating enzyme E2S): Ube2s<tm1.1Smoc>/Ube2s<tm1.1Smoc> PMID:32814047
- Dhx58 (DExH-box helicase 58): Dhx58<tm1Gnb>/Dhx58<tm1Gnb> PMID:17475874
